Transcription factor: ZNF439 (zinc finger protein 439)
Species: Homo sapiens
Database: ChEA3 tissue library, all tissues
Content: genes co-expressed with the factor in samples of this tissue

Co-expressed genes (300):
RAD9B, CSAG2, RP11-347C18.4, DLGAP2, ZNF682, PHB1P19, MTCO2P11, YWHAEP7, U2AF1L4, GOLGA8R, KLHL35, FBXW7, NKAP, OLA1P3, CERS5, SLC2A5, AC092106.1, RP11-551L14.4, RP11-1016B18.1, KCNMB1, CTC-281F24.3, PDLIM1P4, ASPA, SLC22A16, CMTM7,
CTD-2540L5.9, ZNF791, CRYBB2P1, RP11-74M13.4, HNRNPCP1, PRMT8, TRIM73, TSLIG3C, NPAT, FAM221A, KRTAP9-6, RP11-474L23.3, ZNF280D, TMEM236, CACNA1F, ARL14EP, ZNF506, BCAS4, NUGGC, HCAR1, FAM163A, ABHD1, ZNF684, ZNF674, C1orf167,
CHST12, TCAF2, RP11-624D20.1, ZNF785, RP11-567M21.3, ZNF529, ARID1B, LHFPL5, TCF23, HSF5, EIF4A2P2, PDE12, ZNF713, AC008592.3, ZNF726, AGO3, TVP23A, TOGARAM2, BMPR1B, SLC25A45, ZNF257, ASXL3, ACER3, TMEM213, FUT2,
HINFP, AKR1B15, MPV17L, AP4S1, RP5-1000K24.2, MR1, ZNF667, RPS6KA5, SETP14, LRRC57, MILR1, CCDC122, DCANP1, VPS29, NCMAP, AP006285.1, AP006285.2, ODF2L, C2orf92, RP11-402K9.1, C5AR2, DOCK8-AS1, ZBTB8B, PSMD10P2, FAM153CP,
IZUMO2, MTO1, PDE10A, YWHAQP5, SRBD1, TRAPPC2, CFAP92, C4orf36, CCDC30, RPL7P36, DUSP28, ASB3, CA5A, TEX35, GABPB2, AC156455.2, SELENOWP1, ASB18, AL590762.6, MTND4P30, LA16C-431H6.6, IL12RB1, HTN1, PCDHB1, KLHL33,
SBF2, LRRC37A2, ZBTB8A, SDCCAG8, CEP68, MSANTD1, HELB, RP11-754I20.3, MCF2L2, RDH13, ZNF527, CRX, CATSPER2, RP11-270M14.1, RP11-286N22.8, ZNF793, TCHP, DHODH, ZNF891, ABRAXAS1, PRSS27, MACROD2, GTF2IRD2, ACOT11, RP11-153M7.3,
RP11-405A12.1, ENPP6, ZNF431, HERC2P5, PDE6A, BICRA, GANC, HMGB1P8, AL138479.3, MDM4, MYCBPAP, ZNF99, DPH6, NGLY1, SUZ12P1, GOLGA8EP, SEC14L6, RP11-454F8.2, SMIM8, RP11-40H19.1, RP11-229P13.2, ZNF383, RPL32P3, SCARF1, WDR97,
MBD5, ZNF554, MAGI2, HERC2P8, RP11-15G8.1, KIN, FTLP10, ZNF100, RP1-34L19.1, RP11-507M3.1, ZDHHC15, GOLGA8VP, HSPB1P2, CMC2, GALR1, TMEM212, LRRC34, AC074019.2, SAG, C12orf76, OPHN1, ZBTB25, ATP23, C6orf141, ENDOV,
SFXN2, METTL22, OPRD1, MPLKIP, TBC1D3E, CCDC125, PDE4C, EYS, TUBB8P2, LRMDA, KCNA7, ZNF483, TAF8, GNRHR, NUP42, PRSS40A, RP11-617J18.1, KCNJ5, F2RL3, CA5B, ZNF716, ZNF557, AC007325.1, POLN, CATSPERB,
ZNF675, CARINH, RP11-44F14.1, FRG1HP, CTD-2192J16.17, CCDC66, FAM228B, ATP6V0A2, RP11-44D5.1, CELF2, ZSCAN30, EFCAB6, CRPPA, SLIRP-OT1, ANKRD10, SLC35E3, RP1L1, SHISAL2A, ZNF773, RP11-30B1.1, POU5F2, PGBD4, ETF1P2, DISP2, CTD-2206N4.4,
ZKSCAN3, WDPCP, CNR2, HACD1, APOL4, P2RX4, DLEU1, LRRC74B, SPMIP11, UBE2Q2P1, AC004813.1, RP11-2I17.1, SLC36A2, PUS7L, MORN3, TSSC2, STAG3L3, ZNF556, INTU, PKD1L2, XKR5, GNB5, NSUN6, DENND2C, TRA2A,
NPFFR1, C15orf40, AKAP9, PSPN, PAN3, RPAP2, ZNF670-ZNF695, DMAC2L, TBXA2R, CNKSR3, CLN3, AMY2B, RP11-307A17.2, ZNF70, ZNF470, PDCD6IPP2, TMEM192, SPATA6L, ZNF814, OR4A14P, FAM227A, ARF4P2, ZNF445, HSPD1P6, ELMOD3
